# cis-Golgi network

Organism: Homo sapiens
Source: miEAA, miRPathDB GO Cellular component mature

microRNAs (2):
hsa-miR-212-3p hsa-miR-6806-5p
